Organism: Homo sapiens
Source: TargetScanHuman 8.0
Method: default predictions from seed matches in 3' UTRs; a lower score predicts stronger repression

Cumulative weighted context++ score -0.4 or lower (10):
- ATOSA (atos homolog A)
- PPP6C (protein phosphatase 6 catalytic subunit)
- PRKACB (protein kinase cAMP-activated catalytic subunit beta)
- PSMD10 (proteasome 26S subunit, non-ATPase 10)
- RAP2C (RAP2C, member of RAS oncogene family)
- SDHC (succinate dehydrogenase complex subunit C)
- TMEM121B (transmembrane protein 121B)
- TMEM200A (transmembrane protein 200A)
- VSIG1 (V-set and immunoglobulin domain containing 1)
- ZNF397 (zinc finger protein 397)

Score from -0.4 to -0.2 (39):
- CNOT2 (CCR4-NOT transcription complex subunit 2)
- RXFP1 (relaxin family peptide receptor 1)
- STAT5B (signal transducer and activator of transcription 5B)
- GRAMD2B (GRAM domain containing 2B)
- CCNT2 (cyclin T2)
- SRF (serum response factor)
- DRAM1 (DNA damage regulated autophagy modulator 1)
- TNFRSF10D (TNF receptor superfamily member 10d)
- ARL2BP (ARF like GTPase 2 binding protein)
- PARP6 (poly(ADP-ribose) polymerase family member 6)
- CDH2 (cadherin 2)
- CPED1 (cadherin like and PC-esterase domain containing 1)
- HNRNPA1 (heterogeneous nuclear ribonucleoprotein A1)
- VWC2 (von Willebrand factor C domain containing 2)
- UBFD1 (ubiquitin family domain containing 1)
- BET1L (Bet1 golgi vesicular membrane trafficking protein like)
- TMEM156 (transmembrane protein 156)
- ELMO2 (engulfment and cell motility 2)
- RNF214 (ring finger protein 214)
- ATAD1 (ATPase family AAA domain containing 1)
- PRKCI (protein kinase C iota)
- CD86 (CD86 molecule)
- GPRIN3 (GPRIN family member 3)
- MS4A7 (membrane spanning 4-domains A7)
- CT62 (cancer/testis associated 62)
- SLC35A3 (solute carrier family 35 member A3)
- PLCXD3 (phosphatidylinositol specific phospholipase C X domain containing 3)
- KCMF1 (potassium channel modulatory factor 1)
- RANBP9 (RAN binding protein 9)
- ATP2A2 (ATPase sarcoplasmic/endoplasmic reticulum Ca2+ transporting 2)
- CALCRL (calcitonin receptor like receptor)
- SEPHS1 (selenophosphate synthetase 1)
- TMCC1 (transmembrane and coiled-coil domain family 1)
- ZNF365 (zinc finger protein 365)
- MBNL1 (muscleblind like splicing regulator 1)
- SAMD5 (sterile alpha motif domain containing 5)
- LRP12 (LDL receptor related protein 12)
- MGAT2 (alpha-1,6-mannosyl-glycoprotein 2-beta-N-acetylglucosaminyltransferase)
- RIOX2 (ribosomal oxygenase 2)

Score weaker than -0.2, or not scored (100):
- AEBP2 (AE binding protein 2)
- ANKFY1 (ankyrin repeat and FYVE domain containing 1)
- ANKIB1 (ankyrin repeat and IBR domain containing 1)
- ANO6 (anoctamin 6)
- ARHGEF6 (Rac/Cdc42 guanine nucleotide exchange factor 6)
- ATXN1 (ataxin 1)
- CAPRIN1 (cell cycle associated protein 1)
- CD2AP (CD2 associated protein)
- CHMP5 (charged multivesicular body protein 5)
- CLSPN (claspin)
- COL6A6 (collagen type VI alpha 6 chain)
- CRISPLD1 (cysteine rich secretory protein LCCL domain containing 1)
- CSRNP3 (cysteine and serine rich nuclear protein 3)
- CTLA4 (cytotoxic T-lymphocyte associated protein 4)
- CYP26B1 (cytochrome P450 family 26 subfamily B member 1)
- DCTN3 (dynactin subunit 3)
- DCTN6 (dynactin subunit 6)
- DSTYK (dual serine/threonine and tyrosine protein kinase)
- DYRK3 (dual specificity tyrosine phosphorylation regulated kinase 3)
- EIF2B2 (eukaryotic translation initiation factor 2B subunit beta)
- EPB41L1 (erythrocyte membrane protein band 4.1 like 1)
- FBXO22 (F-box protein 22)
- FGF2 (fibroblast growth factor 2)
- FLRT2 (fibronectin leucine rich transmembrane protein 2)
- FOSL2 (FOS like 2, AP-1 transcription factor subunit)
- FOXN2 (forkhead box N2)
- FTO (FTO alpha-ketoglutarate dependent dioxygenase)
- G3BP1 (G3BP stress granule assembly factor 1)
- GABRB1 (gamma-aminobutyric acid type A receptor subunit beta1)
- GATA6 (GATA binding protein 6)
- GJC1 (gap junction protein gamma 1)
- HCN4 (hyperpolarization activated cyclic nucleotide gated potassium channel 4)
- HECW1 (HECT, C2 and WW domain containing E3 ubiquitin protein ligase 1)
- HSP90B1 (heat shock protein 90 beta family member 1)
- IGFBP7 (insulin like growth factor binding protein 7)
- IGSF10 (immunoglobulin superfamily member 10)
- INSIG1 (insulin induced gene 1)
- IPO11 (importin 11)
- IRF2BP2 (interferon regulatory factor 2 binding protein 2)
- ITCH (itchy E3 ubiquitin protein ligase)
- JDP2 (Jun dimerization protein 2)
- KHNYN (KH and NYN domain containing)
- KLF12 (KLF transcription factor 12)
- KLHL24 (kelch like family member 24)
- LEMD2 (LEM domain nuclear envelope protein 2)
- LIMCH1 (LIM and calponin homology domains 1)
- LRIG2 (leucine rich repeats and immunoglobulin like domains 2)
- MCM9 (minichromosome maintenance 9 homologous recombination repair factor)
- MECP2 (methyl-CpG binding protein 2)
- MEGF9 (multiple EGF like domains 9)
- MLLT1 (MLLT1 super elongation complex subunit)
- MLLT6 (MLLT6, PHD finger containing)
- MRPS25 (mitochondrial ribosomal protein S25)
- MYT1L (myelin transcription factor 1 like)
- NDNF (neuron derived neurotrophic factor)
- NDST1 (N-deacetylase and N-sulfotransferase 1)
- NOVA1 (NOVA alternative splicing regulator 1)
- NOX5 (NADPH oxidase 5)
- NPAS3 (neuronal PAS domain protein 3)
- NWD2 (NACHT and WD repeat domain containing 2)
- PAFAH2 (platelet activating factor acetylhydrolase 2)
- PAPPA (pappalysin 1)
- PBX1 (PBX homeobox 1)
- PBX3 (PBX homeobox 3)
- PDE3A (phosphodiesterase 3A)
- PDE7A (phosphodiesterase 7A)
- PGM2L1 (phosphoglucomutase 2 like 1)
- PIP5K1C (phosphatidylinositol-4-phosphate 5-kinase type 1 gamma)
- PLXNA2 (plexin A2)
- POU5F1B (POU class 5 homeobox 1B)
- PTPRB (protein tyrosine phosphatase receptor type B)
- PTPRT (protein tyrosine phosphatase receptor type T)
- RER1 (retention in endoplasmic reticulum sorting receptor 1)
- RFX3 (regulatory factor X3)
- RHPN2 (rhophilin Rho GTPase binding protein 2)
- RORA (RAR related orphan receptor A)
- RSBN1L (round spermatid basic protein 1 like)
- SBK1 (SH3 domain binding kinase 1)
- SERAC1 (serine active site containing 1)
- SERINC5 (serine incorporator 5)
- SETD9 (SET domain containing 9)
- SGIP1 (SH3GL interacting endocytic adaptor 1)
- ST6GALNAC5 (ST6 N-acetylgalactosaminide alpha-2,6-sialyltransferase 5)
- ST8SIA3 (ST8 alpha-N-acetyl-neuraminide alpha-2,8-sialyltransferase 3)
- TACC1 (transforming acidic coiled-coil containing protein 1)
- TBC1D30 (TBC1 domain family member 30)
- TCERG1 (transcription elongation regulator 1)
- TGFBR2 (transforming growth factor beta receptor 2)
- THRB (thyroid hormone receptor beta)
- TMEFF2 (transmembrane protein with EGF like and two follistatin like domains 2)
- TMEM245 (transmembrane protein 245)
- TMX4 (thioredoxin related transmembrane protein 4)
- TOM1L2 (target of myb1 like 2 membrane trafficking protein)
- TRAF7 (TNF receptor associated factor 7)
- UBXN2A (UBX domain protein 2A)
- WNT2B (Wnt family member 2B)
- ZBTB10 (zinc finger and BTB domain containing 10)
- ZBTB37 (zinc finger and BTB domain containing 37)
- ZHX3 (zinc fingers and homeoboxes 3)
- ZNF652 (zinc finger protein 652)

microRNA family: miR-496.1 (seed GAGUAUU)
Members: hsa-miR-496.1 UGAGUAUUACAUGGCCAAUCUC
